infectious mononucleosis
Danio rerio, Alliance of Genome Resources disease annotations

A viral infectious disease that results in inflammation, located in pharynx, has material basis in Human herpesvirus 4 (Lymphocryptovirus humangamma4) and has symptom fever, has symptom fatigue, has symptom lymphadenopathy, and has symptom splenomegaly.

Identifier: DOID:8568
Synonyms: Filatov's disease; gammaherpesviral mononucleosis; Glandular Fever; monocytic angina; mononucleosis; Pfeiffer's disease
Parent terms: is a lymphoproliferative syndrome; is a Epstein-Barr virus infectious disease; is a leukocyte disease
Evidence codes: IEA electronic annotation

Associated genes (14):
- gstm.2 (glutathione S-transferase mu tandem duplicate 2): implicated via orthology, IEA based on GSTM1 (Hsa)
- gstt1a (glutathione S-transferase theta 1a): implicated via orthology, IEA based on GSTT1 (Hsa)
- mhc2dgb (major histocompatibility complex class II DGB gene): implicated via orthology, IEA based on HLA-DRB1 (Hsa)
- fas (Fas cell surface death receptor): marker via orthology, IEA based on FAS (Hsa)
- mhc2dcb (major histocompatibility complex class II DCB gene): implicated via orthology, IEA based on HLA-DRB1 (Hsa)
- faslg (Fas ligand (TNF superfamily, member 6)): marker via orthology, IEA based on FASLG (Hsa)
- gstt1b (glutathione S-transferase theta 1b): implicated via orthology, IEA based on GSTT1 (Hsa)
- foxp3a (forkhead box P3a): marker via orthology, IEA based on FOXP3 (Hsa)
- sod2 (superoxide dismutase 2, mitochondrial): implicated via orthology, IEA based on SOD2 (Hsa)
- foxp3b (forkhead box P3b): marker via orthology, IEA based on FOXP3 (Hsa)
- mhc2d8.45b1 (major histocompatibility complex class II d8.45b1): implicated via orthology, IEA based on HLA-DRB1 (Hsa)
- gstm.1 (glutathione S-transferase mu, tandem duplicate 1): implicated via orthology, IEA based on GSTM1 (Hsa)
- mhc2dbb (major histocompatibility complex class II DBB gene): implicated via orthology, IEA based on HLA-DRB1 (Hsa)
- mhc2dab (major histocompatibility complex class II DAB gene): implicated via orthology, IEA based on HLA-DRB1 (Hsa)
